# Acth-Independent Macronodular Adrenal Hyperplasia

Organism: Homo sapiens
Source: Harmonizome dataset DisGeNET Gene-Disease Associations
Set type: disease
Association: gene-disease associations curated from genetic association studies
Measurement: genetic association by data aggregation from genome-wide association and other genetic association studies

ACTH-independent macronodular adrenal hyperplasia (AIMAH) is a rare cause of Cushing syndrome (CS; see this term) characterized by nodular enlargement of both adrenal glands (multiple nodules above 1 cm in diameter) that produce excess cortisol and features of adrenocorticotropic hormone (ACTH) independent CS (see this term). (Orphanet Rare Disease Ontology, Orphanet_189427)

Genes (44):
- ACKR3 (atypical chemokine receptor 3)
- ADRA1A (adrenoceptor alpha 1A)
- ADRA2A (adrenoceptor alpha 2A)
- ADRA2B (adrenoceptor alpha 2B)
- ARMC5 (armadillo repeat containing 5)
- AVP (arginine vasopressin)
- BRS3 (bombesin receptor subtype 3)
- CCN5 (cellular communication network factor 5)
- CLASP2 (cytoplasmic linker associated protein 2)
- CXCR6 (C-X-C motif chemokine receptor 6)
- DOT1L (DOT1 like histone lysine methyltransferase)
- EDNRA (endothelin receptor type A)
- EPHA3 (EPH receptor A3)
- FZD4 (frizzled class receptor 4)
- GABBR1 (gamma-aminobutyric acid type B receptor subunit 1)
- GAPDH (glyceraldehyde-3-phosphate dehydrogenase)
- GCGR (glucagon receptor)
- GIP (gastric inhibitory polypeptide)
- GIPR (gastric inhibitory polypeptide receptor)
- GNAS (GNAS complex locus)
- GPR151 (G protein-coupled receptor 151)
- GPR42 (G protein-coupled receptor 42)
- GPRC6A (G protein-coupled receptor class C group 6 member A)
- HTR4 (5-hydroxytryptamine receptor 4)
- LGR6 (leucine rich repeat containing G protein-coupled receptor 6)
- LHCGR (luteinizing hormone/choriogonadotropin receptor)
- LPAR2 (lysophosphatidic acid receptor 2)
- LPAR3 (lysophosphatidic acid receptor 3)
- MC2R (melanocortin 2 receptor)
- MEN1 (menin 1)
- MLN (motilin)
- MRGPRX1 (MAS related GPR family member X1)
- MRGPRX3 (MAS related GPR family member X3)
- MRGPRX4 (MAS related GPR family member X4)
- NR3C1 (nuclear receptor subfamily 3 group C member 1)
- OXER1 (oxoeicosanoid receptor 1)
- PDE11A (phosphodiesterase 11A)
- POMC (proopiomelanocortin)
- PRKACA (protein kinase cAMP-activated catalytic subunit alpha)
- PRKAR1A (protein kinase cAMP-dependent type I regulatory subunit alpha)
- SCG5 (secretogranin V)
- SERPINC1 (serpin family C member 1)
- SPINK4 (serine peptidase inhibitor Kazal type 4)
- SSTR4 (somatostatin receptor 4)

Link: https://www.disgenet.org/browser/0/1/0/C1857451
